Organism: Bos taurus
Source: Gene Ontology annotations
Aspect: biological process
Evidence codes: IBA biological aspect of ancestor; IEA electronic annotation; ISS sequence or structural similarity

Genes annotated directly (4):
- PENK (proenkephalin): involved in, IEA
- RGS21 (regulator of G protein signaling 21): involved in, IEA
- SCN11A (sodium voltage-gated channel alpha subunit 11): involved in, IEA
- SOD1 (superoxide dismutase 1): involved in, ISS

Genes annotated directly: involved in, IBA (5):
- CACNG3 (calcium voltage-gated channel auxiliary subunit gamma 3)
- CACNG4 (calcium voltage-gated channel auxiliary subunit gamma 4)
- CACNG5 (calcium voltage-gated channel auxiliary subunit gamma 5)
- CACNG7 (calcium voltage-gated channel auxiliary subunit gamma 7)
- CACNG8 (calcium voltage-gated channel auxiliary subunit gamma 8)

Further genes annotated to more specific terms (10):
- ASIC5 (acid sensing ion channel subunit family member 5)
- CNTNAP1 (contactin associated protein 1)
- FKBP1B (FKBP prolyl isomerase 1B)
- KCNMA1 (potassium calcium-activated channel subfamily M alpha 1)
- KCNMB1 (potassium calcium-activated channel subfamily M regulatory beta subunit 1)
- KCNMB4 (potassium calcium-activated channel subfamily M regulatory beta subunit 4)
- MTOR (mechanistic target of rapamycin kinase)
- MYH14 (myosin heavy chain 14)
- SCN2A (sodium voltage-gated channel alpha subunit 2)
- SCN4B (sodium voltage-gated channel beta subunit 4)

GO term: transmission of nerve impulse
The neurological system process in which a signal is transmitted through the nervous system by a combination of action potential propagation and synaptic transmission.
Identifier: GO:0019226
Synonyms: conduction of nerve impulse; signal transmission along a neuron
Parent terms: is a nervous system process; part of cell communication
Child terms with annotated genes: neuronal action potential propagation (2); neuronal action potential (9)
